# ZSCAN12 (zinc finger and SCAN domain containing 12)

Organism: Homo sapiens
Source: ChEA3 tissue library, hematopoietic
Content: genes co-expressed with the factor in samples of this tissue

Co-expressed genes (300):
AC090954.5, TMEM183AP1, RP11-738O11.13, RP11-40F6.1, RP11-529H22.1, AC018712.2, ARF1P1, RP11-343H5.4, ADORA3, CMB9-14B22.1, RP11-686D22.3, RP11-63K6.1, RP11-318C24.1, OR5K3, HDC, LRRC47, SPEM1, TCHP, DCAF8L1, CCDC97, MS4A2, RP11-33B1.1, USP8P1, INPP5A, PSMD12,
CT45A11P, RP11-81H14.3, SLC18A2, RP11-419M24.4, PAQR5, TRIM27, NEK5, TVP23BP1, SEPTIN7, HDHD2, RP11-343C2.10, OR5P3, ITGA4, TRAPPC8, FUCA1P1, MBD3L1, DLL4, SULT1E1, PDHB, NBPF14, RP11-528A10.2, AL031601.5, RP11-386I23.1, CLINT1, RP5-1047A19.6,
ATP1A4, RGPD6, RP11-360O19.5, RP1-101K10.4, ATP8A2P2, ASNSP6, CGA, FP325317.1, MOXD2P, UBE2Z, OR11H12, CRYGN, TEX28, RP11-716D19.1, GRM7, XRCC2, TTC14, RP11-440G2.2, RP11-342M3.2, APOBEC1, RP11-313I2.6, MDFIC, AC098614.2, ABCC6, TPM3P7,
BABAM1, PMCHL1, RP4-792G4.3, PIGBOS1, OR13G1, RP11-380G5.3, MTND2P7, LLGL2, MTCO1P49, RP11-722G7.1, CTD-2132H18.3, EFCAB11, RP11-1267H10.2, CERS5, NYX, SEPTIN7P9, TMCO4, U82695.9, ALS2, POTEI, RP11-353N4.5, C10orf71, SPCS3, HIC1, RP6-166C19.14,
ACTRT1, RHEBP3, LCA5, USP8, AVIL, RP11-161N3.3, CTD-2369P2.10, KCNH1, TEC, ANXA9, XIAP, GPR65, PRPH2, CASP16P, ZNF594, CH17-333M13.1, CTD-2358C21.2, RP11-1079K10.1, SPATA31F2P, XKR4, ZNF285, ZNF451, LL0XNC01-131B10.2, TLCD5, CAPRIN2,
RPS18P1, ANKRD42, ATG101, SPATA21, GCNT1, RP11-297L17.6, TYRO3P, RP11-468O2.1, AC019185.2, ELF2, UGT1A1, SYTL3, HHIPL1, MCOLN3, ATP2B3, DYRK1B, NPM1P17, RP11-65N13.6, IGFL2, PTPN2, MIOX, AP4S1, RP11-116K4.1, SCIN, PRDM7,
MUC15, RASSF1, MCM9, RP11-179H18.5, RP1-50A13.1, RP11-344P13.3, GNAL, COL20A1, ADGRF1, AC107081.1, RP1-253B10.2, OPN5, TUBGCP4, CHDH, RP11-700P18.2, KCNAB3, RPH3A, NPFFR1, RPL35AP22, KCNK6, GPLD1, DFFB, CYP17A1, PDILT, SLC4A1AP,
SLC1A6, ZNF321P, SIGLECL1, C1orf226, ALOX5, OR51A9P, TMEM45B, CHRNB4, CCDC38, ABC7-42404400C24.1, MPPED2, CTPS2, TRARG1, TMPRSS4, CTD-3088G3.8, SPATA6L, SYT12, RPSAP6, EXOC6, PLA2G4C, UBE2Q2P10, QTMAN, CTD-2516K3.3, ST8SIA5, RP11-551G24.3,
RP11-123C21.1, CTB-167G5.6, C1QTNF12, GNRHR2, RNASEH1, DYNLT3P1, C16orf89, NIPAL1, AL354828.1, BEND6, FAM177A1P1, KCNJ6, ZNF439, RP11-118B18.3, NANOGP1, RP11-588F10.1, SUPT3H, DPRXP6, CPAMD8, OR2A20P, ALDH1L1, OR51K1P, AMIGO1, RP11-324F21.1, TINCR,
FAM241A, KCNA7, ENPP6, POTEC, OR5AN1, FRMPD1, CSDC2, SNTG1, HPGDS, IGHVII-28-2, HTRA4, ZNF366, C4BPB, RPS20P22, LINC02694, SAG, MOBP, SEPTIN7P8, NPR2, AC007394.3, RP11-77K12.5, OR51A3P, AC011242.5, IGHVII-20-3, AC016582.2,
NME9, RENBP, TECRL, SETMAR, KIAA1210, RBMXP1, PRR19, DNAL1, TPM3P9, CCDC30, ADGRG2, AP000687.1, TMSB4XP1, ANKEF1, ZNF738, PKD2L2, PRDM5, MACROD2, SLC14A2, MAGOH3P, SPATS2, TXNP4, STRA6, ZNF200, CLIC5,
FHAD1, KCNJ5, SSX11P, HERC2P4, PHTF2, RAP1GAP2, ADAM29, TBC1D26, RP11-583F2.1, SPINT3, RP11-1016B18.1, FAM197Y7, CATSPERB, SHISAL2A, RP11-82O2.2, VWA7, RP11-566K19.8, CDKL5, ZNF66, GRAMD4P3, KLRD1, MAN2A2, KIAA1143, CDNF, MAP3K15
